Organism: Homo sapiens
Source: MSigDB 2026.2.Hs, Human Phenotype Ontology

Members (25):
ARSL, CHRNA1, CHRND, CHRNG, CHST14, COX18, DHX37, DSE, EBP, FGFR3, FLNB, FUCA1, GLE1, GZF1, HSPG2, HTRA1, MIR140, POGZ, POLR3A, RIPPLY2, SLC13A1, SLC26A2, SLC35B2, SOX9, TRPV4

Gene set: HP_ABNORMAL_CERVICAL_SPINE_MORPHOLOGY
Abnormal cervical spine morphology. Any morphological abnormality of the cervical vertebral column. []
Exact source: HP:0046508
